# histone H3R17 arginine deiminase activity

Organism: Bos taurus
Source: Gene Ontology annotations
Aspect: molecular function
Evidence codes: IEA electronic annotation

Catalysis of the reaction: H2O + histone H3 L-arginyl (position 17)= histone H3 L-citrullyl (position 17) + NH4+, resulting in histone H3 citrullination at position 17.

Genes annotated directly (1):
- PADI4 (peptidyl arginine deiminase 4): enables, IEA

Identifier: GO:0140797
Synonyms: H3-R17 citrullination; histone H3-R17 arginine deiminase activity; histone-arginine deiminase activity (H3-R17 specific)
Parent terms: is a histone H3 arginine deiminase activity
